Organism: Gallus gallus
Source: miRDB v6.0
Method: targets predicted by MirTarget, scored from 50 to 100; a score above 80 is most likely real

Predicted targets, score 80 to 90 (55):
TFEB LOC428119 NBL1 ARHGAP1 BRD3 SMCR8 SLC35D1 IMPA2 FAM131A THOP1 FXYD6 CERT1 IGDCC3 FAM20B JMJD6 IGSF6 DRP2 CNR1 AvBD8 SLC6A17 TOP2A SCUBE3 ABCA2 DAGLA ULK1
DUSP16 TMEM200B EPB41 IGSF9B CNNM2 PDAP1 KIAA0930 AAK1 SUN2 ITGB3 TAF3 LOC107053306 RIMS2 LPIN1 NTMT1 DVL1 SUSD6 KIRREL3 PIK3R5 SLC22A15L PLEKHA6 STAU1 NCLN DEF8 MAP2K3
CLASP1 WASF3L ADIPOR2 PRKCB KPNA4

Predicted targets, score 90 to 100 (14):
HNRNPR, RHBDL3, LYPLA2, DOK1, ZC3H10, EXOC4, SSTR2, USP35, RIMS4, DAAM1, HAPLN2, ARL10, PRRT1B, CPSF6

Transcript models since retired from RefSeq, score 80 or more (62):
XM_004936919 XM_004940660 XM_004941591 XM_004943557 XM_004946265 XM_004947729 XM_004948746 XM_015273026 XM_015275648 XM_015276090 XM_015276092 XM_015278435 XM_015278701 XM_015279338 XM_015279869 XM_015280870 XM_015285097 XM_015287238 XM_015287240 XM_015287594 XM_015291525 XM_015293123 XM_015293124 XM_015293711 XM_015294825
XM_015295615 XM_015295616 XM_015295617 XM_015295618 XM_015296458 XM_015297072 XM_015297336 XM_015297337 XM_015297608 XM_015297609 XM_015297610 XM_015297611 XM_015297612 XM_015297613 XM_015297614 XM_015297615 XM_015297616 XM_015297618 XM_015297619 XM_015297620 XM_015297624 XM_015297625 XM_015297626 XM_015297627 XM_015297629
XM_015297630 XM_015297632 XM_015297633 XM_015297634 XM_015297749 XM_015298059 XM_015298061 XM_015298105 XM_015298349 XM_416699 XM_418070 XM_422725

microRNA: gga-miR-6609-3p
